Disease: mitochondrial complex IV deficiency nuclear type 1
Species: Xenopus laevis
Database: Alliance of Genome Resources disease annotations
Description: A COX deficiency, benign infantile mitochondrial myopathy that has material basis in homozygous or compound heterozygous mutation in the SURF1 gene on chromosome 9q34.2.
Identifier: DOID:0070491
Synonyms: MC4DN1
Parent terms: is a autosomal recessive disease; is a COX deficiency, benign infantile mitochondrial myopathy
Evidence codes: IEA electronic annotation

Associated genes (1):
- surf1.L (SURF1, cytochrome c oxidase assembly factor L homeolog): implicated via orthology, IEA based on SURF1 (Hsa)
